Disease: testicular germ cell cancer
Species: Mus musculus
Database: Alliance of Genome Resources disease annotations
Description: A testicular cancer that has material basis in germ cells.
Identifier: DOID:5557
Synonyms: germ cell tumor of testis; malignant testicular germ cell neoplasm
Parent terms: is a germ cell cancer; is a testicular cancer
Evidence codes: IEA electronic annotation

Associated genes (1):
- Dnaaf1 (dynein, axonemal assembly factor 1): implicated via orthology, IEA based on dnaaf1 (Dre)
